Compound: WAY-331218
Species: Homo sapiens
Database: Probes & Drugs

Targets (5):
- ALDH1A1 (aldehyde dehydrogenase 1 family member A1): biochemical pActivity 5.15
- FTL (ferritin light chain): biochemical pActivity 4.4
- MAPT (microtubule associated protein tau): biochemical pActivity 5.3
- SMN1 (survival of motor neuron 1, telomeric): biochemical pActivity 8.49
- TSHR (thyroid stimulating hormone receptor): biochemical pActivity 4.4
